Organism: Homo sapiens
Source: DSigDB
Evidence: Therapeutic Target Database

Inhibitor (5):
LCK, AURKC, KDR, AURKA, AURKB

Compound: 722544-51-6
